# JAK1 (Janus kinase 1)

Organism: Homo sapiens
Source: KEA3, PTMsigDB library
Content: substrates from PTMsigDB

Substrates (5):
- STAT1 (signal transducer and activator of transcription 1)
- H3C1 (H3 clustered histone 1)
- SNX8 (sorting nexin 8)
- SIRT1 (sirtuin 1)
- MAP3K5 (mitogen-activated protein kinase kinase kinase 5)
